# desloratadine

Organism: Homo sapiens
Source: DrugCentral

Targets (18):
- ABCB1 (ATP binding cassette subfamily B member 1): pIC50 4.37; transporter
- ADRA2B (adrenoceptor alpha 2B): pKi 6.009; gpcr
- CHRM1 (cholinergic receptor muscarinic 1): pKi 7.74; gpcr
- CHRM2 (cholinergic receptor muscarinic 2): pKi 7.6; gpcr
- CHRM3 (cholinergic receptor muscarinic 3): pKi 7.49; gpcr
- CHRM4 (cholinergic receptor muscarinic 4): pKi 7.7; gpcr
- CHRM5 (cholinergic receptor muscarinic 5): pKi 7.3; gpcr
- DRD3 (dopamine receptor D3): pKi 6.189; gpcr
- HRH1 (histamine receptor H1): antagonist; mechanism of action; pKi 9.4; gpcr
- HRH2 (histamine receptor H2): pKi 5.967; gpcr
- HRH4 (histamine receptor H4): pIC50 4.8; gpcr
- HTR2A (5-hydroxytryptamine receptor 2A): pKi 8.025; gpcr
- HTR2B (5-hydroxytryptamine receptor 2B): pKi 7.553; gpcr
- HTR2C (5-hydroxytryptamine receptor 2C): pKi 7.796; gpcr
- HTR6 (5-hydroxytryptamine receptor 6): pKi 5.997; gpcr
- SLC6A2 (solute carrier family 6 member 2): pKi 5.956; transporter
- SLC6A3 (solute carrier family 6 member 3): pKi 5.511; transporter
- SLC6A4 (solute carrier family 6 member 4): pKi 6.914; transporter
